# pulmonary aspergilloma

Organism: Xenopus laevis
Source: Alliance of Genome Resources disease annotations
Evidence codes: IEA electronic annotation

An aspergillosis that presents as a clump of tangled mass of Aspergillus fungus fibres, blood clots, and white blood cells, which exists in the cavities of the lungs that develop in an area of previous lung disease or lung scarring.

Associated genes (2):
- ptx3.L (pentraxin 3 L homeolog): marker via orthology, IEA based on PTX3 (Hsa)
- ptx3.S (pentraxin 3 S homeolog): marker via orthology, IEA based on PTX3 (Hsa)

Identifier: DOID:0050153
Parent terms: is a invasive aspergillosis
